Organism: Danio rerio
Source: ZFIN single-gene phenotypes, by affected structure or process
Aspect: zebrafish anatomy

Genes whose perturbation gives this phenotype (1):
- pax2a (paired box 2a): (aplastic) pax2a<tu29a/tu29a> ZDB-PUB-031103-15

Phenotype: commissura cerebelli
Cerebellar commissure which is located within the ventral boundary zone between valvula and corpus cerebelli. From Neuroanatomy of the Zebrafish Brain.
Identifier: ZFA:0000490
Synonyms: cerebellar commissure
Parent terms: is a cerebellar white matter
